Organism: Caenorhabditis elegans
Source: WormEnrichr library GO Molecular Function AutoRIF Predicted zscore
Set type: genes predicted for the term from their co-expression with genes already linked to it

Genes (200):
unc-58, lgc-39, npr-16, madd-4, nep-11, nlp-14, slo-2, sue-1, glc-3, bug-1, kcnl-3, shk-1, ptl-1, unc-25, tom-1, W05H12.1, dop-5, rbf-1, ncx-4, T13H5.1, arcp-1, frpr-9, nhr-1, unc-10, lge-1,
jnk-1, gpr-158, che-12, ser-2, unc-7, npr-18, rab-3, hif-1, T28D6.5, pitp-1, dop-2, mec-1, T12A7.2, C26D10.6, nep-26, lgc-56, slo-1, frm-8, tax-6, lgc-38, egl-2, nep-21, Y73F8A.5, qui-1, syd-1,
klp-4, gpcp-1, gbb-2, unc-103, C03H5.6, dgk-1, gar-1, unc-1, ccb-1, apt-9, npr-2, snt-4, F28E10.1, tbc-16, seb-3, unc-80, plc-1, unc-79, flp-9, nca-2, npr-3, shw-1, ceh-18, gbb-1, lron-5,
sad-1, exp-2, cab-1, dmsr-8, K09E4.4, F10E7.9, pde-4, kin-29, F54G2.1, gar-2, pdf-1, avr-14, glb-24, jph-1, DH11.5, egl-8, sto-2, unc-9, unc-49, unc-18, kcc-2, cho-1, ckr-2, pll-1, ssr-2,
unc-2, rgs-6, inx-1, npr-29, pdfr-1, rpy-1, F21D12.3, rhgf-1, lgc-57, srsy-2, rimb-1, jip-1, abts-3, dyc-1, dop-1, cal-4, eat-4, dgk-5, K05F1.6, ZK265.7, F57C7.4, flp-1, cah-2, cmk-1, H01G02.3,
nrx-1, unc-104, lgc-58, acy-1, nrsn-1, nlp-8, kvs-3, mfsd-6, ZC581.9, F19C6.3, ilcr-1, C34B4.3, unc-77, sol-1, kvs-1, cka-2, lim-9, VM106R.1, cha-1, unc-14, F32B5.7, lec-3, tyra-3, unc-43, scd-2,
cpna-5, kcnl-1, snt-1, nssp-70, daf-37, clh-2, frm-3, dop-3, clip-1, mec-18, sipa-1, dmsr-1, shl-1, pghm-1, aex-3, atln-2, H10E21.5, unc-41, glr-5, R13H7.2, egl-21, acy-2, unc-36, rga-6, twk-17,
cdka-1, tmc-1, sbt-1, lev-10, aat-5, mgl-3, H11E01.3, tpa-1, trk-1, marc-5, kin-2, ida-1, cest-19, gpa-7, tag-180, K02F2.5, kin-1, nlp-99, unc-13, glb-25, twk-43, pde-1, mpz-1, prhg-1, amt-3

Gene list: potassium ion symporter activity (GO:0022820)
